Organism: Gallus gallus
Source: Gene Ontology annotations
Aspect: cellular component
Further genes annotated only to more specific terms: 1316
Evidence codes: IEA electronic annotation

Genes annotated directly (1):
- EXT1 (exostosin glycosyltransferase 1): is active in, IEA

Genes annotated directly: part of, IEA (29):
GRHPR, CALM1, LPL, RNF168, PCCA, UXS1, RXYLT1, TRMT10C, TRNT1, ZBTB8OS, EEF1E1, DARS, PCCB, P3H3, SUCLA2, PLOD1, DNMT3B, DECR1, SUCLG1, QPRT, RTCB, PPCS, FKTN, LOC121108177, ARID5B,
NEU2, P3H4, DNMT3A, PHF2

GO term: catalytic complex
A protein complex which is capable of catalytic activity.
Identifier: GO:1902494
Synonyms: enzyme complex
Parent terms: is a protein-containing complex
Child terms with annotated genes: phosphopyruvate hydratase complex (4); histone deacetylase complex (56); telomerase holoenzyme complex (13); fatty acid synthase complex (1); proteasome core complex (13); calcium- and calmodulin-dependent protein kinase complex (1); guanylate cyclase complex, soluble (4); 1-alkyl-2-acetylglycerophosphocholine esterase complex (2); phenylalanine-tRNA ligase complex (2); DNA topoisomerase type II (double strand cut, ATP-hydrolyzing) complex (1); endopeptidase Clp complex (1); aminoacyl-tRNA synthetase multienzyme complex (7); glutamate-cysteine ligase complex (2); dynein complex (44); beta-catenin destruction complex (8); glutamyl-tRNA(Gln) amidotransferase complex (3); Elg1 RFC-like complex (3); box H/ACA snoRNP complex (3); SUMO activating enzyme complex (1); ribonuclease H2 complex (2); DNA helicase complex (4); elongator holoenzyme complex (5); tricarboxylic acid cycle heteromeric enzyme complex (10); proton-transporting ATP synthase complex (18); mRNA editing complex (2); cytochrome complex (29); gamma-secretase complex (7); catalytic step 1 spliceosome (52); catalytic step 2 spliceosome (69); phosphopantothenoylcysteine decarboxylase complex (1); tRNA-splicing ligase complex (7); ripoptosome (4); ubiquinone biosynthesis complex (5); nonsense-mediated decay complex (1); phosphatase complex (37); ATPase complex (108); methylcrotonoyl-CoA carboxylase complex (3); endonuclease complex (35); exoribonuclease complex (18); GTPase complex (31); peptidase complex (87); beta-N-acetylhexosaminidase complex (2); oxidoreductase complex (112); transferase complex (685); DNA repair complex (23)
